positive regulation of developmental pigmentation
Homo sapiens, miEAA, miRPathDB GO Biological process mature

microRNAs (13):
- hsa-miR-125a-5p
- hsa-miR-148a-3p
- hsa-miR-153-3p
- hsa-miR-16-1-3p
- hsa-miR-181a-5p
- hsa-miR-200b-3p
- hsa-miR-200c-3p
- hsa-miR-205-5p
- hsa-miR-29a-3p
- hsa-miR-34a-5p
- hsa-miR-365a-3p
- hsa-miR-429
- hsa-miR-708-5p
